mitogen-activated protein kinase kinase kinase binding
Sus scrofa, Gene Ontology annotations

Binding to a mitogen-activated protein kinase kinase kinase, a protein that can phosphorylate a MAP kinase kinase.

Identifier: GO:0031435
Synonyms: MAPKKK binding
Parent terms: is a protein kinase binding
Aspect: molecular function
Evidence codes: IBA biological aspect of ancestor; IEA electronic annotation

Genes annotated directly (1):
- SASH1 (SAM and SH3 domain containing 1): enables, IBA; IEA

Genes annotated directly: enables, IEA (8):
- STK38 (serine/threonine kinase 38)
- TCF3 (transcription factor 3)
- ROR2 (receptor tyrosine kinase like orphan receptor 2)
- MAP3K11 (mitogen-activated protein kinase kinase kinase 11)
- DAB2IP (DAB2 interacting protein)
- MARVELD3 (MARVEL domain containing 3)
- PPEF2 (protein phosphatase with EF-hand domain 2)
- MAP4K2 (mitogen-activated protein kinase kinase kinase kinase 2)
